CNNM4 (Homo sapiens): relations recorded in MSigDB transcription factor motif sets

CNNM4 has its expression controlled by EGR1; EGR2; EGR3; EGR4; ETS2; GTF3A; POU2F1; RUNX1; SP1.